GO term: heme B biosynthetic process
Species: Sus scrofa
Database: Gene Ontology annotations
Description: The chemical reactions and pathways resulting in the formation of heme B, a Fe(II) porphyrin complex readily isolated from the hemoglobin of beef blood, but also found in other proteins including other hemoglobins, myoglobins, cytochromes P-450, catalases, peroxidases as well as b type cytochromes.
Identifier: GO:0006785
Synonyms: haem B biosynthesis; haem B biosynthetic process; heme B anabolism; heme B biosynthesis; heme B formation; heme B synthesis
Parent terms: is a heme biosynthetic process
Aspect: biological process
Evidence codes: IEA electronic annotation

Genes annotated directly: involved in, IEA (8):
ALAD, ALAS1, ALAS2, CPOX, FECH, PPOX, UROD, UROS
